Gene set: ACTIN CYTOSKELETON REMODELING AND SIGNAL TRANSDUCTION 1
Species: Homo sapiens
Database: Enrichr library CM4AI U2OS Protein Localization Assemblies
Set type: subunits of a protein complex or assembly
Resource: https://cm4ai.org/

Genes (34):
- ABI1 (abl interactor 1)
- ARAP1 (ArfGAP with RhoGAP domain, ankyrin repeat and PH domain 1)
- ARHGAP17 (Rho GTPase activating protein 17)
- ARHGEF7 (Rho guanine nucleotide exchange factor 7)
- ASAP1 (ArfGAP with SH3 domain, ankyrin repeat and PH domain 1)
- ASAP3 (ArfGAP with SH3 domain, ankyrin repeat and PH domain 3)
- CBL (Cbl proto-oncogene)
- CC2D1A (coiled-coil and C2 domain containing 1A)
- CYLD (CYLD lysine 63 deubiquitinase)
- DAB2 (DAB adaptor protein 2)
- DHPS (deoxyhypusine synthase)
- DOK1 (docking protein 1)
- GAREM2 (GRB2 associated regulator of MAPK1 subtype 2)
- GIT2 (GIT ArfGAP 2)
- MAP4K5 (mitogen-activated protein kinase kinase kinase kinase 5)
- MMAB (metabolism of cobalamin associated B)
- MVB12A (multivesicular body subunit 12A)
- NCK1 (NCK adaptor protein 1)
- NCKAP1 (NCK associated protein 1)
- NHS (NHS actin remodeling regulator)
- NHSL2 (NHS like 2)
- PEAK1 (pseudopodium enriched atypical kinase 1)
- PIK3AP1 (phosphoinositide-3-kinase adaptor protein 1)
- PPFIA1 (PPFI scaffold protein A1)
- PTPRA (protein tyrosine phosphatase receptor type A)
- SH3PXD2B (SH3 and PX domains 2B)
- SORBS3 (sorbin and SH3 domain containing 3)
- SOS1 (SOS Ras/Rac guanine nucleotide exchange factor 1)
- SOS2 (SOS Ras/Rho guanine nucleotide exchange factor 2)
- SYNPO (synaptopodin)
- TNK2 (tyrosine kinase non receptor 2)
- VASP (vasodilator stimulated phosphoprotein)
- WIPF1 (WAS/WASL interacting protein family member 1)
- ZNF511 (zinc finger protein 511)
